Organism: Homo sapiens
Source: miEAA, GO Annotations indirect mature

microRNAs (1):
hsa-miR-141-3p

microRNA set: crotonyl-CoA hydratase activity (GO:0120092)
